lamina lucida
Homo sapiens, Harmonizome dataset COMPARTMENTS Text-mining Protein Localization Evidence Scores

The electron-lucent layer of the basal lamina adjacent to the basal plasma membrane of the cells that rest on the lamina. (Gene Ontology, GO_0008002)

Set type: cellular component
Association: protein-cellular component associations from automated text-mining of biomedical literature
Measurement: association by text-mining

Genes (51):
COL17A1 LAMB3 COL7A1 LAMC2 CD79A UBL7 NID1 LAMA3 MED10 FN1 CD44 MAMDC4 ITGA6 TYMP ITGB4 LAMA2 RARA BHLHE40 GPR83 LAMB2 EPAS1 NID2 COL14A1 KRT1 BCAM
PLEC DAG1 C3 FBLN2 HLA-DRB1 SACS FTL FTH1 CD1B RAPGEF1 KRT9 SDC2 TP63 FGF10 KRT14 IVL KRT5 MMP25 HBA1 CELSR3 HBA2 ITGA3 CKAP5 ITGB7 ITGB8
ITGB6
